# GTP binding

Organism: Candidozyma auris
Source: Gene Ontology annotations
Aspect: molecular function
Evidence codes: IEA electronic annotation

Binding to GTP, guanosine triphosphate.

Genes annotated directly: enables, IEA (146):
B9J08_002399 B9J08_000098 B9J08_004225 B9J08_002701 CJI97_001819 B9J08_003667 CJI97_005039 CJI97_001412 B9J08_005115 B9J08_001001 CJI97_003320 CJI97_003520 B9J08_003327 CJI97_002201 B9J08_002088 CJI97_001504 CJI97_002661 CJI97_004296 B9J08_001915 B9J08_001387 B9J08_003972 B9J08_000187 CJI97_001866 B9J08_003238 CJI97_000371
B9J08_003361 B9J08_004955 CJI97_004864 CJI97_000431 CJI97_003040 CJI97_004928 CJI97_003402 CJI97_004357 CJI97_002688 CJI97_001021 CJI97_003202 B9J08_001574 B9J08_003430 CJI97_000288 CJI97_003742 CJI97_003054 CJI97_002408 B9J08_000269 CJI97_000335 CJI97_003295 RHO1 CJI97_001736 B9J08_000910 CJI97_001162 B9J08_003130
CJI97_002827 CJI97_004381 B9J08_002414 B9J08_001194 CJI97_002669 B9J08_002010 B9J08_005161 B9J08_000960 CJI97_004127 CJI97_003975 CJI97_003505 CJI97_000103 CJI97_003672 CJI97_001830 CJI97_001749 B9J08_002772 CJI97_002754 CJI97_003177 CJI97_004051 CJI97_004290 CJI97_000964 B9J08_000213 B9J08_001102 CJI97_001429 CJI97_004037
CJI97_003907 CJI97_005114 CJI97_003337 CJI97_004967 B9J08_004499 CJI97_002576 CJI97_000979 CJI97_005628 CJI97_000952 B9J08_000287 CJI97_000087 B9J08_003104 B9J08_000335 CJI97_000270 B9J08_002607 B9J08_003245 B9J08_000223 CJI97_000216 CJI97_002200 CJI97_003961 B9J08_004485 B9J08_004147 CJI97_005629 B9J08_001442 B9J08_003262
GPA2 CJI97_000928 CDC10 B9J08_004524 B9J08_001561 B9J08_004049 B9J08_004588 CJI97_001560 B9J08_002969 CJI97_000300 B9J08_002009 B9J08_002276 CJI97_003436 CJI97_004873 CJI97_001958 CJI97_000189 CJI97_004847 B9J08_004294 CJI97_000167 B9J08_000934 CJI97_004210 B9J08_004579 B9J08_000082 CJI97_004953 B9J08_002983
B9J08_004319 CJI97_003683 B9J08_003986 B9J08_003220 B9J08_002223 CJI97_004618 B9J08_003599 CJI97_002279 CJI97_001943 CJI97_000225 CJI97_003434 CJI97_003313 RAS1 CJI97_004871 B9J08_002287 B9J08_003834 CJI97_001217 B9J08_004581 B9J08_000431 CJI97_005199 CJI97_004295

Identifier: GO:0005525
Parent terms: is a guanyl ribonucleotide binding; is a purine ribonucleoside triphosphate binding; is a anion binding
